Gene class: Adipose subcutaneous - Adipocytes (Subcutaneous) (cell type enriched in tissue)
Species: Homo sapiens
Database: Human Protein Atlas

Genes (598):
AACS, ABCD1, ABCD2, ABHD15, ABHD5, ACAA1, ACAA2, ACACA, ACACB, ACADS, ACAT1, ACO1, ACO2, ACOT1, ACOT2, ACOT4, ACOX1, ACSF2, ACSL1, ACSM5, ACSS2, ACSS3, ACVR1C, ACY1, ACYP2,
ADCY5, ADGRA3, ADH1B, ADHFE1, ADIPOQ, ADIPOR2, ADISSP, ADORA1, ADRA1A, AGFG1, AGPAT2, AGPAT3, AIFM2, AKR1C2, AKT2, ALDH1L1, ALDH2, ALDH4A1, ALDH5A1, ALDH6A1, ALDH9A1, ANKEF1, ANKRD53, ANXA6, AOC2,
AOC3, AP3S2, APCDD1, APMAP, APOB, APOL6, AQP7, AQP7B, AR, ARSD, ASAH1, ASPH, ASPNAT, ASS1, ATP1A2, ATP5F1B, ATP5MC3, ATP5MK, ATP9A, ATPAF1, AURKAIP1, AZGP1, B4GALT7, BAG4, BAG5,
BANK1, BCAP31, BCKDHB, BCL2, BCL2L13, BCL7B, BDH1, BHMT2, BLCAP, BLTP2, BNIP3, BNIP3L, BOK, BORCS8, BPHL, BSG, BTBD6, BTD, C11orf86, C14orf180, C19orf12, C1orf53, C2CD2, CABLES1, CALB2,
CAT, CCDC107, CCDC69, CCDC92, CCNB3, CD151, CD99L2, CDC42EP2, CDC42EP4, CDH20, CDH23, CDKN1C, CDKN2B, CDO1, CEBPA, CERT1, CES1, CES2, CHCHD10, CHKA, CHP1, CIDEA, CIDEC, CIMIP2B, CISD3,
CLDN2, CLMP, CLPTM1L, CLUH, CNTFR, COA8, COQ8A, COX14, COX5A, CPM, CPT2, CRLS1, CRYAB, CRYBG1, CS, CSAD, CSF2RA, CSPG4, CSPG5, CSTA, CTIF, CYB5A, DBI, DCXR, DDT,
DECR1, DEFB132, DGAT1, DGAT2, DGCR6, DHCR24, DHCR7, DHDDS, DHFR, DHRS3, DHTKD1, DLD, DMAC2L, DMGDH, DMRTA1, DMTN, DNAH9, DNAJC30, DOCK11, DTX1, DUSP4, ECH1, ECHDC1, ECHDC3, ECHS1,
EFNB1, EHHADH, EIF4EBP1, EIF4EBP2, EIF5, ELMOD3, ELOA, ELOVL1, ELOVL5, EMC3, ENPP1, ENSG00000203546, EPB41L4B, EPB42, ESR2, ESYT1, ETFA, ETFB, ETFDH, FABP4, FAH, FAIM, FAM199X, FAM219B, FAM234A,
FAM47E, FAM89A, FASN, FBXL18, FBXO27, FCN2, FFAR4, FGFBP2, FGFRL1, FITM2, FLAD1, FNDC4, FOXN4, FPGS, FRMD4A, FZD4, FZD5, G0S2, G6PC3, GABRE, GBE1, GCDH, GCHFR, GCLC, GCLM,
GCSH, GDE1, GHR, GINS3, GJC3, GLIS1, GLP2R, GLUD2, GNAI1, GNG2, GPAM, GPATCH11, GPBAR1, GPD1, GPLD1, GPR153, GPR180, GPT, GPT2, GPX1, GPX4, GRINA, GRK3, GSE1, GUCD1,
GYG2, GYS1, GYS2, HACD2, HADH, HAGH, HCAR1, HCAR2, HEBP2, HEPACAM, HINT2, HIPK2, HOGA1, HOOK2, HSD17B1, HSD17B4, HSDL2, HSPB6, HSPB7, IDH1, ILRUN, IMPDH1, INPP5K, IRS2, ITGA7,
ITGB1BP1, ITPK1, ITSN1, IVD, JAGN1, KCNB1, KCNE5, KCNIP2, KIF1C, KLB, KLF14, KLF15, KLHDC8B, KLHL25, KLHL31, LAMB3, LDHB, LDHD, LEP, LETM1, LGALS12, LIPE, LNPEP, LPIN1, LPL,
LRFN4, LRRC3, LRRIQ3, LSS, LVRN, MACIR, MAOA, MAOB, MAP7D1, MAPKAP1, MAPT, MARCHF2, MAVS, MCCC1, MCCC2, MDFIC, MDH1, MED8, MEGF8, MESP1, MGAT3, MGST1, MGST3, MIEF1, MKNK2,
MLEC, MLX, MLXIPL, MLYCD, MMD, MMP24OS, MOCOS, MOGAT1, MPST, MRAP, MRAS, MRPL41, MRPL46, MRPS11, MRPS15, MRPS33, MTARC1, MTCH2, MTHFD1, MTHFS, MTURN, MXD4, MYEOV, MYH14, MYO16,
MYO1C, MYORG, NADK, NANOS1, NATD1, NDRG4, NDUFAF3, NDUFC2, NDUFV3, NEDD4L, NFU1, NKAPL, NMB, NMT2, NNAT, NNT, NPLOC4, NPR1, NRCAM, NRIP1, NSDHL, NUDT8, NXNL1, OPLAH, ORMDL3,
OXCT1, OXT, PALM, PARVA, PC, PCBD1, PCCA, PCCB, PCK1, PCK2, PCOLCE2, PCYT2, PDE3B, PDE8B, PDHA1, PDHX, PDP2, PDXK, PDZD2, PECR, PEMT, PEX11A, PEX19, PFKFB1, PFKFB3,
PGCKA1, PGD, PGM1, PGRMC1, PHLDA3, PHLDB1, PHYH, PIEZO1, PIGS, PISD, PJA1, PKP2, PLA2G6, PLAAT3, PLAAT5, PLD6, PLEKHG6, PLIN1, PLIN4, PLIN5, PLOD2, PLXNA4, PMM1, PNPLA2, POLDIP2,
POLR2E, POLR2L, POR, PPA1, PPARG, PPP1R16A, PPP1R1A, PPP1R1B, PRADC1, PRDX6, PRKAR2B, PRKCD, PRR5, PRRT4, PRXL2A, PSMA7, PSMD8, PTGER3, PTPMT1, PTPRF, PTPRS, PWWP2B, PXDN, PXMP2, PYGL,
QDPR, RAB2A, RAC3, RASL10B, RASSF4, RBP4, RCL1, RDH10, RDH5, REEP6, RETSAT, RHOQ, RIDA, RMDN3, RNF141, RNF150, RNF157, RNF41, RNPEPL1, RRAGC, RTL9, RTN3, RTN4, RTN4RL1, RXRA,
S100B, SACK1F, SACK1H, SAMM50, SAR1A, SCRN2, SEMA3G, SEPTIN11, SESN2, SGK2, SH3KBP1, SHMT1, SIDT2, SIK2, SLC15A5, SLC16A7, SLC19A3, SLC1A3, SLC1A5, SLC25A1, SLC25A10, SLC25A16, SLC25A18, SLC25A20, SLC25A33,
SLC25A51, SLC29A2, SLC29A4, SLC2A4, SLC2A8, SLC35C1, SLC5A6, SLC66A2, SLC6A8, SLC7A10, SLC7A6, SMIM3, SNN, SNX10, SNX8, SOD1, SORBS1, SORT1, SPON1, SPX, SRCIN1, SSB, SSC4D, SSU72, ST3GAL6,
ST6GALNAC6, STAT5A, STBD1, STK39, STOX1, STRADB, STX11, SUCLA2, SUCLG1, SUOX, SYNE3, TAF8, TALDO1, TBC1D16, TEAD1, TECR, TENM3, TESK1, TEX2, TEX261, TF, TIMP4, TK2, TKT, TLCD2,
TLN2, TM7SF2, TMBIM1, TMEM120A, TMEM132C, TMEM164, TMEM169, TMEM192, TMEM268, TMEM37, TMEM52, TMEM53, TNFAIP8, TNIP1, TNS3, TOM1L1, TP53I13, TRARG1, TREH, TRHDE, TSKU, TSPAN15, TSPAN3, TST, TSTD1,
TTC36, TTC38, TTPA, TYRO3, UGP2, UHMK1, UQCRFS1, VEGFB, VKORC1L1, VTI1B, WASF3, WDR93, YBX2, YWHAG, ZBED3, ZBTB7B, ZDHHC18, ZDHHC3, ZDHHC4, ZNF106, ZNF219, ZNF664, ZSWIM2
